Stem cell
Homo sapiens, miEAA, Published cell specific mature

microRNAs (3):
- hsa-miR-629-5p
- hsa-miR-1305
- hsa-miR-3605-3p
